# Cowpox virus CPXV187 protein (gene: CPXV187 CDS)

Organism: Homo sapiens
Source: Enrichr library Virus-Host PPI P-HIPSTer 2020
Set type: human proteins that interact, or are predicted to interact, with a virus or viral protein
Resource: http://phipster.org/

Genes (14):
- STAT1 (signal transducer and activator of transcription 1)
- GRB2 (growth factor receptor bound protein 2)
- H2AX (H2A.X variant histone)
- P08107
- SRC (SRC proto-oncogene, non-receptor tyrosine kinase)
- YWHAQ (tyrosine 3-monooxygenase/tryptophan 5-monooxygenase activation protein theta)
- YWHAE (tyrosine 3-monooxygenase/tryptophan 5-monooxygenase activation protein epsilon)
- STAT3 (signal transducer and activator of transcription 3)
- BAG3 (BAG cochaperone 3)
- EP300 (EP300 lysine acetyltransferase)
- UBC (ubiquitin C)
- PLS3 (plastin 3)
- MSN (moesin)
- ATM (ATM serine/threonine kinase)
